hyperthyroxinemia, familial dysalbuminemic
Homo sapiens, GenCC gene-disease validity submissions

Identifier: MONDO:0014448

Genes (1):
- ALB (albumin): limited (autosomal dominant, Ambry Genetics); moderate (autosomal dominant, ClinGen) PMID:8064810 PMID:9329347; strong (autosomal dominant, Labcorp Genetics (formerly Invitae)) PMID:8048949 PMID:8064810; strong (semidominant, PanelApp Australia) PMID:8064810 PMID:24646103
